Organism: Rattus norvegicus
Source: Rat Genome Database disease ontology annotations
Evidence codes: ISO sequence orthology

Genes annotated directly (4):
- Fas (Fas cell surface death receptor): ISO from CTD PMID:22536412
- Gcg (glucagon): ISO from CTD PMID:21824258
- Oxt (oxytocin/neurophysin I prepropeptide): ISO from CTD PMID:7080326
- En2 (engrailed homeobox 2): ISO from CTD PMID:29953887

Further genes annotated to more specific terms (2):
Pdgfb, Tas2r138

Disease: Taste Disorders
Conditions characterized by an alteration in gustatory function or perception. Taste disorders are frequently associated with OLFACTION DISORDERS. Additional potential etiologies include METABOLIC DISEASES; DRUG TOXICITY; and taste pathway disorders (e.g., TASTE BUD diseases; FACIAL NERVE DISEASES; GLOSSOPHARYNGEAL NERVE DISEASES; and BRAIN STEM diseases).
Identifier: DOID:9001661
Synonyms: Metallic Taste; Metallic Tastes; Primary Taste Disorder; Primary Taste Disorders; Secondary Taste Disorder; Secondary Taste Disorders
Parent terms: is a sensory system disease
Child terms with annotated genes: Thiourea Tasting (1); Ageusia (1)
